# aromatic

Organism: Homo sapiens
Source: Harmonizome dataset GeneRIF Biological Term Annotations
Set type: biological term
Association: gene-biological term associations from literature-supported statements describing functions of genes
Measurement: association by literature curation

Genes (84):
ABCB11, ABCB6, ABCC1, ACE, ACHE, ACSL3, AHR, AMD1, APOA1, APP, ATM, BRCA1, CA2, CALCA, CD81, CFTR, CHRNA5, CLDN5, COL4A5, CTSG, CTSL, CYP1A1, CYP2C19, CYP2S1, DDC,
ERCC1, ERCC2, ERCC4, ETS1, FOLH1, GHSR, GPR119, GPR39, GRIN1, GRIN2B, GSTM1, GSTP1, GSTT1, HCAR3, HLA-B, HLA-DRA, HSPBP1, IAPP, IL6, IL7, INS, KCNH2, KCNQ1, KRAS, NANOG,
NAT1, NAT2, NFE2L2, NQO1, NR1I2, NSD1, NTSR2, OGG1, P2RX4, PCK1, PLG, PRNP, PYCARD, RASSF1, RNASE3, RPE65, SCML2, SLC2A1, SLC6A1, SNCA, SRY, TOP1, TP53, TPBG, TXNDC5,
UGT1A10, UGT2A1, UGT2B4, UGT2B7, UTS2, XPA, XPC, XRCC1, ZDHHC17
